Organism: Homo sapiens
Source: miEAA, miRTarBase mature

microRNAs (56):
hsa-miR-520a-5p hsa-miR-3925-5p hsa-miR-548ac hsa-let-7b-5p hsa-miR-6831-5p hsa-miR-3926 hsa-miR-98-5p hsa-miR-3529-5p hsa-miR-4650-5p hsa-let-7c-5p hsa-miR-376c-3p hsa-miR-548aq-3p hsa-miR-92a-3p hsa-miR-548z hsa-miR-610 hsa-miR-3609 hsa-miR-6508-5p hsa-let-7g-5p hsa-miR-124-3p hsa-miR-4458 hsa-miR-548bb-3p hsa-miR-1292-3p hsa-miR-10a-5p hsa-miR-548am-3p hsa-miR-8067
hsa-miR-548ah-3p hsa-let-7i-5p hsa-miR-508-5p hsa-let-7f-5p hsa-miR-379-5p hsa-miR-548j-3p hsa-miR-3171 hsa-miR-3613-3p hsa-miR-4500 hsa-miR-548ah-5p hsa-miR-198 hsa-let-7a-5p hsa-miR-3912-5p hsa-miR-1304-5p hsa-miR-548h-3p hsa-miR-548ae-3p hsa-miR-1972 hsa-miR-5582-3p hsa-miR-3927-3p hsa-miR-548aj-3p hsa-let-7e-5p hsa-miR-3919 hsa-miR-5000-5p hsa-miR-548as-3p hsa-miR-202-3p
hsa-let-7d-5p hsa-miR-6844 hsa-miR-488-5p hsa-miR-548d-3p hsa-miR-525-5p hsa-miR-548x-3p

microRNA set: CD59
